Relations of Homo sapiens NODAL in curated interaction databases, through Pathway Commons

NODAL interacts with ACVR1B (BioGRID) [PMID 28126904]; ACVR2A (BioGRID) [PMID 28126904]; ACVR2B (BioGRID) [PMID 28126904]; CRIPTO (BioGRID) [PMID 28126904]; KRT31 (IntAct/BioGRID) [PMID 32296183]; KRTAP6-3 (BioGRID) [PMID 32296183]; RSPRY1 (IntAct/BioGRID) [PMID 28514442]; TXNDC5 (BioGRID) [PMID 33961781].